Organism: Rattus norvegicus
Source: Gene Ontology annotations
Aspect: biological process
Evidence codes: NAS non-traceable author statement

Genes annotated directly (1):
- Rims1 (regulating synaptic membrane exocytosis 1): involved in, NAS PMID:9252191

Further genes annotated to more specific terms (15):
Syt1 Syt7 Syt9 Doc2a Syt8 Syt2 Vamp2 Syt5 Doc2b Syt11 Syt4 Stxbp1 Rph3al Syt13 Rph3a

GO term: positive regulation of synaptic vesicle fusion to presynaptic active zone membrane
Any process that activates or increases the frequency, rate or extent of synaptic vesicle fusion to the presynaptic membrane.
Identifier: GO:0031632
Synonyms: negative regulation of synaptic vesicle fusion to presynaptic membrane; positive regulation of synaptic vesicle fusion to pre-synaptic membrane; up regulation of synaptic vesicle fusion to presynaptic active zone membrane; up regulation of synaptic vesicle fusion to presynaptic membrane; up-regulation of synaptic vesicle fusion to presynaptic active zone membrane; up-regulation of synaptic vesicle fusion to presynaptic membrane
Parent terms: is a positive regulation of vesicle fusion; is a regulation of synaptic vesicle fusion to presynaptic active zone membrane; is a positive regulation of synaptic vesicle membrane organization
Regulates: positively regulates synaptic vesicle fusion to presynaptic active zone membrane
Child terms with annotated genes: calcium-dependent activation of synaptic vesicle fusion (15)
